Organism: Danio rerio
Source: Gene Ontology annotations
Aspect: biological process
Evidence codes: IBA biological aspect of ancestor

Genes annotated directly: involved in, IBA (5):
- fcho2 (FCH and mu domain containing endocytic adaptor 2)
- nlgn3a (neuroligin 3a)
- nlgn3b (neuroligin 3b)
- sncgb (synuclein, gamma b (breast cancer-specific protein 1))
- synj1 (synaptojanin 1)

Further genes annotated to more specific terms (11):
- dnajc6 (DnaJ heat shock protein family (Hsp40) member C6)
- mxe (myxovirus (influenza virus) resistance E)
- mxb (myxovirus (influenza) resistance B)
- mxd (myxovirus (influenza virus) resistance D)
- itsn2a (intersectin 2a)
- itsn1 (intersectin 1 (SH3 domain protein))
- mxc (myxovirus (influenza virus) resistance C)
- mxf (myxovirus (influenza virus) resistance F)
- mxa (myxovirus (influenza) resistance A)
- mxg (myxovirus (influenza virus) resistance G)
- dnm1b (dynamin 1b)

GO term: synaptic vesicle endocytosis
A vesicle-mediated transport process, in which the synaptic vesicle membrane constituents are retrieved from the presynaptic membrane on the axon terminal after neurotransmitter secretion by exocytosis. Synaptic vesicle endocytosis can occur via clathrin-dependent and clathrin-independent mechanisms.
Identifier: GO:0048488
Parent terms: is a presynaptic endocytosis; part of synaptic vesicle recycling
Child terms with annotated genes: synaptic vesicle budding from presynaptic endocytic zone membrane (8); synaptic vesicle uncoating (1); clathrin-dependent synaptic vesicle endocytosis (2)
